Energy dependent regulation of mTOR by LKB1-AMPK
Homo sapiens, Harmonizome dataset Reactome Pathways 2024

Link: https://reactome.org/PathwayBrowser/#/R-HSA-380972
Set type: pathway
Association: protein-pathway associations from curated pathways
Measurement: association by literature curation

Genes (29):
CAB39 CAB39L LAMTOR1 LAMTOR2 LAMTOR3 LAMTOR4 LAMTOR5 MLST8 MTOR PPM1A PRKAA1 PRKAA2 PRKAB1 PRKAB2 PRKAG1 PRKAG2 PRKAG3 RHEB RPTOR RRAGA RRAGB RRAGC RRAGD SLC38A9 STK11
STRADA STRADB TSC1 TSC2
